Gene list: prostaglandin J2 CTD 00001744
Species: Homo sapiens
Database: Enrichr library DSigDB
Set type: genes related to a drug: targets, kinase assay hits, perturbation signatures and literature links
Resource: http://tanlab.ucdenver.edu/DSigDB/DSigDBv1.0/

Genes (19):
- ABCA1 (ATP binding cassette subfamily A member 1)
- AKR1C3 (aldo-keto reductase family 1 member C3)
- APOA1 (apolipoprotein A1)
- ARHGDIB (Rho GDP dissociation inhibitor beta)
- CASP3 (caspase 3)
- CES1 (carboxylesterase 1)
- EP300 (EP300 lysine acetyltransferase)
- GDF15 (growth differentiation factor 15)
- GSTA1 (glutathione S-transferase alpha 1)
- GSTA2 (glutathione S-transferase alpha 2)
- GSTM1 (glutathione S-transferase mu 1)
- HTT (huntingtin)
- JUN (Jun proto-oncogene, AP-1 transcription factor subunit)
- NR1H3 (nuclear receptor subfamily 1 group H member 3)
- PARP1 (poly(ADP-ribose) polymerase 1)
- PPARG (peroxisome proliferator activated receptor gamma)
- TG (thyroglobulin)
- TSHB (thyroid stimulating hormone subunit beta)
- VDR (vitamin D receptor)
